Structure: pigment cell (sensu Vertebrata)
Species: Danio rerio
Database: Alliance of Genome Resources curated wild-type expression
Identifier: ZFA:0009170
Synonyms: pigment cells (sensu Vertebrata)
Parent terms: is a pigment cell
Aspect: zebrafish anatomy

Genes expressed here (1):
- nrp2b (neuropilin 2b): (Segmentation:20-25 somites, RNA in situ) PMID:23791820; (Segmentation:14-19 somites, RNA in situ) PMID:23791820
